ONECUT2 (one cut homeobox 2)
Homo sapiens, ChEA3 tissue library, lymphatic

Content: genes co-expressed with the factor in samples of this tissue

Co-expressed genes (300):
AC000095.9, NALF2, SYT8, PKIB, RP1-4G17.5, BCO1, AC234582.1, PANX3, DNAJB3P, NOTUM, KIF1A, RP11-211A18.2, MTND3P22, KRT18P20, CD164L2, PCDHB18P, SYT13, ALLC, CEACAMP10, CEACAMP11, MSI1, SPATA46, RP13-492C18.2, PBOV1, IRX2,
AC004022.8, C18orf63, DPP10, ZNF859P, SOX1, RP11-666O2.4, RP11-311D14.1, MTND5P8, SGO1P1, CCER2, AL357140.1, RP6-159A1.2, MTND1P35, VTI1BP4, PSAPL1, AL356806.3, DYNLL1P1, RP11-551G24.3, RP11-321E2.7, PTTG3P, RP11-447H19.2, C2orf69P3, REXO1L6P, ATOH1, VN1R69P,
YPEL5P3, RP1-203P18.1, RP11-272P10.3, SAGE2P, FAM166AP2, CUL4AP1, GRXCR1, AKIRIN1P1, NEUROD4, ADAM24P, SOD2P1, CRIPTOP2, SALL3, RP11-321E2.8, LUZP4, UNCX, TMEM253, UBE2V1P11, RP11-713C19.2, RP11-321E2.9, CTC-575C13.4, AC136352.2, BRAFP1, AK4P6, USH2A,
OR4C13, RP3-481A17.1, AC009948.7, AC104131.1, CHEK2P2, SLC47A2, ZIM2, RP5-837M10.1, AC092568.1, HMGB1P46, KCND2, SPMAP2, SLC31A1P1, RP11-560B16.5, MTCO1P21, OR4D9, XPOTP1, KCTD9P3, PAICSP4, RP11-552O4.2, OR7C1, POU4F2, OSBPL9P2, FAM90A17, SHC1P1,
BRINP1, CBLL2, AP000361.2, RP11-65E22.2, RP1-136J15.5, RP11-568G20.2, BARHL1, GAPDHP24, ZMAT4, KCNJ18, ADAM11, RP11-25J3.2, SHISAL2B, RPL18AP15, EZH2P1, RP11-249L21.4, CTC-441N14.4, CELF3, ACTL6B, RP4-614C10.1, CICP9, CLK2P1, CDK5R2, AC145141.1, ESRRG,
CHST9, RP11-656G20.1, RAC1P4, BCRP7, ZNF479, POU1F1, RAX, TFAP2B, SEZ6L, SNRPD2P1, THAP12P1, KCNMB3P1, SKA2P1, ZNF536, RP4-792G4.3, RPS3AP39, ELOA3BP, RP11-20I20.1, HNRNPH1P3, RP11-234A1.1, AC016734.2, PSG6, RP11-301G23.1, CHCHD2P6, DUX4L32,
EIF4BP2, RBFOX1, RP11-160C18.2, PRDX1P1, PCLO, LRTM2, RPS3AP34, PCDH8, MTCO3P43, SINHCAFP2, TMEM25, GRM8, POLR3DP1, RP11-697H10.1, RP13-638C3.6, ASIC4, SLITRK1, YWHAEP5, AC005477.1, FDPSP2, HEPACAM2, CRHR2, TCP10L3, SEMA3E, CTB-16J4.1,
ISL1, POU3F2, SSX9P, TMEM240, AC021106.1, TTLL8, IGFBPL1, TPI1P1, RP1-99E18.2, NACA2, KLHL10, SSC4D, RCOR2, SLC13A1, SLC8A2, PCNPP5, USH1G, BEST2, FCN2, YWHAZP4, CYP2D8P, RP1-179P9.3, HMGB1P11, KRT36, PSG9,
HNRNPCP6, NHLH1, CYCSP48, INSM1, SPTBN2, ELAVL3, MOGAT2, HTR1F, AHCYP4, LDHAL6FP, CNPY1, RPL7P11, PDIA2, RP11-475E11.9, TAC3, AQP10, RP11-529F4.1, SYT12, ATRNL1, SPTBN4, RAP1GAP, SPHAR, ACAN, RP11-240E2.2, FEM1A,
LMOD2, ZNF676, SRRM3, MSH4, PHB1P5, RPS2P48, RP11-101E3.5, MTATP6P26, SHC3, STK32A, CLBA1, CFAP61, HMGN2P3, YBX1P1, C12orf56, RP11-79L9.2, DPY19L2P1, POU5F1P4, NANOGP1, RP11-404F10.6, DBF4P1, ELAVL4, ATP2B3, ENHO, KCNQ2,
PSG1, CUX2, PTPRQ, PHYHIPL, ATF4P3, CELSR2, MC2R, CNTNAP5, NRXN1, RP11-369K16.1, NME5, TRIM45, NPM1P35, PCDHB12, SPDYE7P, ZPR1P1, HCN3, TTL, AC104057.1, PRKG2, YWHAZP2, RP11-886H22.1, RRM2P3, DRGX, HSPB9,
SERINC4, DLX4, PMCHL2, RIMBP2, RGS8, AQP4, FSTL4, CCDC187, SMIM18, ADGRA1, TMEM215, TUBB8, ZNF263, GABRD, RP11-488L18.1, RP11-360O19.5, KCNH6, KLF2P4, ACRV1, CRMP1, ZNF214, HNRNPA1P15, KCNH7, COL22A1, WDR88
